Organism: Mus musculus (genes given as human orthologs)
Source: Harmonizome dataset MPO Gene-Phenotype Associations
Set type: phenotype
Association: gene-phenotype associations from phenotyping studies of knockout mice
Measurement: association by various assays depending on phenotype

Genes (20):
ADORA3, BBC3, BECN1, CD44, DUSP6, FCER1G, GSK3B, MAPK14, MAPKAPK2, MASP2, MMP9, NGFR, NPR1, OLR1, PLA2G10, PLA2G5, PPIF, SSTR2, TSC2, VWF

Gene set: decreased myocardial infarction size
decreased size of necrotic area from normal of the myocardium resulting from a sudden insufficiency of arterial or venous blood supply due to emboli, thrombi or mechanical factors (Mammalian Phenotype Ontology, MP_0003038)
Link: http://www.informatics.jax.org/searches/Phat.cgi?id=MP:0003038
